# ELF4

Organism: Homo sapiens
Source: Harmonizome dataset Pathway Commons Protein-Protein Interactions
Set type: interacting protein
Association: protein-protein associations from low-throughput or high-throughput protein-protein interaction data
Measurement: association by data aggregation

E74-like factor 4 (ets domain transcription factor). The protein encoded by this gene is a transcriptional activator that binds and activates the promoters of the CSF2, IL3, IL8, and PRF1 genes. The encoded protein is involved in natural killer cell development and function, innate immunity, and induction of cell cycle arrest in naive CD8+ cells. Two transcript variants encoding the same protein have been found for this gene.[provided by RefSeq, Jan 2010] (NCBI Entrez Gene Database, 2000)

Genes (18):
CASP4, CDK2, FBXO4, FBXO7, KDM5B, MAPK1, MAPK15, MAPK3, MAPK6, MAPK7, MAPK8, NPM1, PML, RUNX1, SET, SKP2, UBB, UBC

Link: http://www.ncbi.nlm.nih.gov/gene/2000
